Organism: Mus musculus (genes given as human orthologs)
Source: Harmonizome dataset MPO Gene-Phenotype Associations
Set type: phenotype
Association: gene-phenotype associations from phenotyping studies of knockout mice
Measurement: association by various assays depending on phenotype

Genes (22):
- TTN (titin)
- ENG (endoglin)
- TNNT2 (troponin T2, cardiac type)
- KAT7 (lysine acetyltransferase 7)
- FOXO1 (forkhead box O1)
- EGFL7 (EGF like domain multiple 7)
- HSP90AB1 (heat shock protein 90 alpha family class B member 1)
- PTK2 (protein tyrosine kinase 2)
- WASL (WASP like actin nucleation promoting factor)
- PINX1 (PIN2 (TERF1) interacting telomerase inhibitor 1)
- CXADR (CXADR cell adhesion molecule)
- ELP1 (elongator acetyltransferase complex subunit 1)
- FHOD3 (formin homology 2 domain containing 3)
- SP4 (Sp4 transcription factor)
- TMED2 (transmembrane p24 trafficking protein 2)
- CSNK2A1 (casein kinase 2 alpha 1)
- F2R (coagulation factor II thrombin receptor)
- SLC8A1 (solute carrier family 8 member A1)
- TMOD1 (tropomodulin 1)
- RYR2 (ryanodine receptor 2)
- ETV2 (ETS variant transcription factor 2)
- ARID1A (AT-rich interaction domain 1A)

Set: absent heartbeat
lack of a spontaneously beating heart (usually due to defects in the calcium delivery mechanism or loss of a functional contractile apparatus) (Mammalian Phenotype Ontology, MP_0004086)
Link: http://www.informatics.jax.org/searches/Phat.cgi?id=MP:0004086
